# GO0045089 positive regulation of innate immune response

Organism: Mus musculus
Source: miEAA, miRWalk GO mature

microRNAs (3):
mmu-miR-340-5p, mmu-miR-149-5p, mmu-miR-223-3p
